Boana punctata: curated Gene Ontology annotations
Source: UniProt-GOA
Evidence codes: EXP inferred from experiment

extracellular region (cellular component, GO:0005576)
- P84292 (Hylaseptin-P1): located in, EXP PMID:14715660
